ARID3C (AT-rich interaction domain 3C)
Homo sapiens, ChEA3 tissue library, lymphatic

Content: genes co-expressed with the factor in samples of this tissue

Co-expressed genes (300):
MTTP, TFR2, F2, AFM, ADH4, F11, ITIH1, KLKB1, PRODH2, F13B, DAO, KNG1, FOXA3, ADH1C, ADH1A, AKR1B10, APOH, AKR1C4, GSTA1, GYS2, AADAC, PLG, SERPINC1, CPB2, AHSG,
ANGPTL3, UGT1A9, F9, PKLR, UGT1A3, PON3, FGL1, RBP4, RP11-740C1.2, LECT2, AMBP, APOC3, MASP1, HABP2, SLCO1B1, PIPOX, TM4SF5, CES2, F7, FMO3, TM6SF2, SAA4, SLC1A2, GLTPD2, UGT2B4,
NKX1-2, GPRC5C, SLC2A2, ABCG5, FMO5, ACOX2, ALB, APOC4, SLCO1B3, G6PC1, SLC17A3, ASGR1, AZGP1, GPR37, RP11-404G16.2, AFP, SLC67A1, SLC17A1, TF, SERPINA4, CLRN3, ANXA10, FTCD, AC005077.14, PON1,
PROC, SLC17A4, TRIM55, SLC6A13, FETUB, RP11-35N6.6, UGT2B10, GAMT, APOA1, BAAT, GSTA7P, SLC25A15, UGT1A4, KRT16P2, HAPLN4, APOA5, C8G, CYP4F11, MLXIPL, HRG, KRT16P1, ITIH2, TTR, TDO2, OPRPN,
RTP3, TAFA5, F12, CFHR4, GALNT9, VIL1, CYP4F2, ECHS1, TAT, ANG, KRT16P3, CYP8B1, APOA2, RP11-618I10.2, GC, PAPPA2, APOC4-APOC2, HAO1, AC009963.3, DKK4, PLA2G12B, GDF15, TRIM15, LINC03041, RP11-618I10.1,
PGLYRP2, CYP17A1, PEPD, CLDN14, CCL15, A1CF, NR1I2, HPX, CGA, LELP1, AC010091.1, CYP4A22, GLYAT, AC007326.12, F5, MUC6, ABCG8, AC007325.4, CHST13, C3P1, SLC27A5, ETNPPL, DDX43P3, PAH, PDX1,
NKX2-2, TTPA, EVA1A, REEP6, AS3MT, C4BPB, HGD, C4BPA, ORM2, CYP4A11, CCND2P1, HGFAC, C8A, PRDX4, AKR1B10P1, HJV, PFKFB1, C6, FAM47E-STBD1, ANGPTL8, C2orf72, VTN, APCS, A1BG, ATP2B2,
RP11-299H22.4, ACMSD, MAT1A, C9orf57, C5, BHMT2, APOB, SERPINA11, SLC38A3, SCCPDH, GJB1, HNF1A, NRTN, USH1C, CAMSAP3, RP11-132A1.6, ASGR2, DCDC2, MPST, ARG1, ABCC2, SLC25A10, CYP4F3, RP11-405A12.1, SLC33A2,
C2, ORM1, PCK1, RP11-545J16.1, RP4-608O15.3, CLDN15, RNF128, PAK3, APOC1, P2RX2, SLC43A1, UGT3A1, RGN, AGXT, DCXR, SDC1, RAB17, PCK2, SLCO1C1, HPN, FGB, ALDOB, SLC10A1, BDKRB2, AC007326.9,
SLC2A9, C8orf82, C3orf85, FGFR4, ITIH4, CPS1, FGA, AOC4P, SLC6A11, CFB, TST, OSGIN1, NAT8, PFN1P11, STARD10, CYP2E1, COL5A3, UGT2B15, GOT1, CCL16, LRRC73, CPLX2, ASL, DOK4, SERPINA10,
PXMP2, SLC6A12, AGXT2, ASS1, SLC28A1, TGM3, LYPD1, MGST1, CYP4F12, SLC27A2, RIPPLY1, CLDN2, KRTAP5-6, RP11-299H22.3, AKAIN1, MUC13, CNTFR, ZMYND15, RP11-255M6.1, GOLT1A, ASB17, LRRC20, CPN1, FGG, CHRDL2,
NAGLU, ARHGEF16, FH, SLC17A2, PLIN5, PROZ, MST1, FXYD2, KCNC2, EHHADH, MPND, GMDS, GATA4, GDA, HPD, RAP2CP1, CYP2C18, MAGEA1, TMT1B, CRAT, PPP1R3G, QDPR, AGA, RIDA, DMGDH
